Organism: Homo sapiens
Source: Harmonizome dataset CCLE Cell Line Gene Mutation Profiles
Set type: cell line
Association: gene-cell line associations by mutation of gene in cell line
Measurement: gene mutation by hybrid capture sequencing

Genes (188):
ABL1, ACACA, ACOXL, ADAM28, ADAM29, ADAMTS2, ADGRB1, ADGRB3, AKAP12, AKAP6, AKAP9, ARHGAP29, ARHGEF10, ARHGEF7, ATM, ATP13A5, BCL2, BCL2L1, BCR, BRSK1, CACNB2, CAD, CAMKK2, CARD9, CASP1,
CATSPERB, CDH1, CDK17, CDKL3, CEP43, CHD1, CHD9, CLK4, CLTCL1, CNTN5, CSF3, CTSL, CXCL12, DDIT3, DGKG, DNAH8, DST, EHBP1, EPHA6, EPHB6, ERBB2, ERBB3, ETV1, F12, FANCD2,
FANCM, FASTK, FLI1, FLT3, FMN2, FN1, GAK, GCNT2, GLI2, GRIA3, GRK3, HDAC6, HIP1, HIPK3, HSP90AA1, IKBKB, ILK, INPP4B, IRAK3, ITGA10, ITGAV, ITGB1, ITGB4, ITIH6, ITPR2,
KAT6B, KDM6A, KLK7, KMT2A, LRP1, LRP1B, LRP2, LZTR1, MAML2, MAML3, MAP2K1, MAP3K1, MAP3K14, MAP3K8, MAP4K1, MAP4K5, MAPK9, MAPKBP1, MET, MLLT10, MLLT3, MLLT6, MMP8, MRE11, MTCL1,
MTOR, MYBL2, MYH1, MYLK, NCAM1, NCOA3, NEK9, NFATC1, NFIA, NFKB2, NGF, NIN, NOTCH2, NOVA1, NPAT, NPM1, NPRL2, NR1H2, NR4A3, NSD1, NSD2, NTRK3, NUAK2, NUP214, P4HB,
PALB2, PATZ1, PAX3, PDE4DIP, PDK1, PDZRN4, PIKFYVE, PLCB2, PLEKHA5, PMS1, PPARA, PRKCA, PRKD1, PRKD3, PRKDC, PTCH2, RAD21, RANBP17, RAP1GDS1, RECQL4, RIOK2, RIPK4, RNASEL, RPS6KA1, RPS6KA5,
RPS6KL1, RUNX1T1, SFPQ, SMG1, SMURF1, SOX2, SPEN, SRF, SRSF3, SS18, STK17A, STK25, STK31, TAF15, TAF1L, TCL6, TEK, TFPT, TG, TGFB2, TLK2, TNFRSF12A, TNK2, TOP1, TOP2B,
TP53, TRAF6, TRIM33, TRIM37, TRIP11, TSC2, TTBK2, TTN, UHMK1, VEGFC, WEE1, WHR1, WNK4

Set: BCP1
EBV negative PEL cell line. (BRENDA Tissue and Enzyme Source Ontology, BTO_0002728)
